GOBP_CARBOXYLIC_ACID_CATABOLIC_PROCESS
Homo sapiens, MSigDB 2026.2.Hs, GO biological process

carboxylic acid catabolic process

Exact source: GO:0046395

Members (245):
AADAT AASDHPPT AASS ABAT ABCB11 ABCD1 ABCD2 ABCD3 ABCD4 ABHD1 ABHD2 ABHD3 ACAA1 ACAA2 ACACB ACAD10 ACAD11 ACAD8 ACADL ACADM ACADS ACADSB ACADVL ACAT1 ACBD5
ACMSD ACOT4 ACOT7 ACOT8 ACOX1 ACOX2 ACOX3 ACOXL ACSF3 ACTN3 ADIPOQ ADSS2 ADTRP AFMID AGMAT AGXT AGXT2 AIG1 AKR1A1 AKT1 AKT2 ALDH18A1 ALDH1L1 ALDH1L2 ALDH4A1
ALDH5A1 ALDH6A1 ALDH7A1 AMACR AMDHD1 AMDHD2 AMT ARG1 ARHGAP11B ASRGL1 ASS1 ATP2B4 AUH BCAT1 BCAT2 BCKDHA BCKDHB BCKDK BDH2 BLMH CAD CARNMT1 CARNS1 CBS CDO1
CES1 CPT1A CPT1B CPT2 CRAT CROT CRYL1 CRYM CSAD CYP26A1 CYP26B1 CYP26C1 CYP2W1 CYP4A11 CYP4F12 CYP4F2 CYP4F3 DAO DBT DCXR DDAH1 DDO DECR1 DECR2 DHTKD1
DLAT DLD DPEP1 DPEP2 DPEP3 ECH1 ECHDC1 ECHDC2 ECHS1 ECI1 ECI2 EHHADH ENSG00000274276 ENSG00000293349 ETFA ETFB ETFBKMT ETFDH FAAH FAH FMO1 GAD1 GCAT GCDH GCSH
GLDC GLS GLS2 GLUD1 GLUD2 GLUL GLYAT GNPDA1 GNPDA2 GOT1 GOT2 GPT GPT2 GSTZ1 HAAO HACL1 HACL2 HADH HADHA HADHB HAL HAO1 HDC HGD HIBADH
HIBCH HMGCL HMGCLL1 HNF4A HNMT HOGA1 HPD HSD17B10 HSD17B4 HYKK IDO1 IDO2 IL4I1 IRS1 IRS2 IVD KMO KYNU LDHA LDHAL6A LDHAL6B LDHB LDHC LDHD LEP
LONP2 LPIN1 LPIN2 LPIN3 MAT1A MCAT MCCC1 MCCC2 MCEE MFSD2A MIR21 MIR210 MLYCD MPST MTHFS MTLN MTRR NAGK NOS1 NOS2 NOS3 NPL NUDT19 OAT OTC
PAH PCCA PCCB PEX13 PEX2 PHYH PIPOX PLA2G15 PLIN5 PON1 PON2 PON3 PPARA PPARD PPM1K PRODH PRODH2 PYCR1 PYCR2 PYCR3 QPRT RENBP RIDA RIMKLA RIMKLB
SCP2 SDS SDSL SHMT1 SHMT2 SLC16A1 SLC16A3 SLC25A17 SLC25A21 SLC25A44 SLC27A2 SORD TAT TDO2 TST TWIST1 TXN2 TYSND1 UROC1 XYLB
